Organism: Homo sapiens
Source: Gene Ontology annotations
Aspect: biological process
Evidence codes: IDA direct assay; IEA electronic annotation; IMP mutant phenotype; ISS sequence or structural similarity; TAS traceable author statement

Genes annotated directly (10):
- AURKB (aurora kinase B): involved in, TAS PMID:19774610
- BUB1 (BUB1 mitotic checkpoint serine/threonine kinase): involved in, IMP PMID:19487456
- KIF2B (kinesin family member 2B): involved in, IMP PMID:19060894
- KIF2C (kinesin family member 2C): involved in, IMP PMID:19060894
- MAGEA5P (MAGE family member A5, pseudogene): involved in, IMP PMID:22869527
- PPP2R2A (protein phosphatase 2 regulatory subunit Balpha): involved in, ISS; IEA
- PPP2R2D (protein phosphatase 2 regulatory subunit Bdelta): involved in, ISS; IEA
- PUM1 (pumilio RNA binding family member 1): involved in, IDA PMID:26724866; IEA
- PUM2 (pumilio RNA binding family member 2): involved in, IDA PMID:26724866; IEA
- ZNF207 (zinc finger protein 207): involved in, IMP PMID:24462186; IMP PMID:24462187

Further genes annotated to more specific terms (129):
- ACTB (actin beta)
- ACTL6A (actin like 6A)
- ACTL6B (actin like 6B)
- ANAPC1 (anaphase promoting complex subunit 1)
- ANAPC11 (anaphase promoting complex subunit 11)
- ANAPC15 (anaphase promoting complex subunit 15)
- ANAPC2 (anaphase promoting complex subunit 2)
- ANAPC4 (anaphase promoting complex subunit 4)
- ANAPC5 (anaphase promoting complex subunit 5)
- ANAPC7 (anaphase promoting complex subunit 7)
- APC (APC regulator of Wnt signaling pathway)
- ARID1A (AT-rich interaction domain 1A)
- ARID1B (AT-rich interaction domain 1B)
- ARID2 (AT-rich interaction domain 2)
- ATM (ATM serine/threonine kinase)
- AURKC (aurora kinase C)
- BCL7A (BAF chromatin remodeling complex subunit BCL7A)
- BCL7B (BAF chromatin remodeling complex subunit BCL7B)
- BCL7C (BAF chromatin remodeling complex subunit BCL7C)
- BECN1 (beclin 1)
- BIRC5 (baculoviral IAP repeat containing 5)
- BRD7 (bromodomain containing 7)
- BUB1B (BUB1 mitotic checkpoint serine/threonine kinase B)
- BUB3 (BUB3 mitotic checkpoint protein)
- C9orf78
- CCNB1 (cyclin B1)
- CDC16 (cell division cycle 16)
- CDC20 (cell division cycle 20)
- CDC23 (cell division cycle 23)
- CDC27 (cell division cycle 27)
- CDC6 (cell division cycle 6)
- CDCA8 (cell division cycle associated 8)
- CDK1 (cyclin dependent kinase 1)
- CDK5RAP2 (CDK5 regulatory subunit associated protein 2)
- CENPE (centromere protein E)
- CENPF (centromere protein F)
- CHFR (checkpoint with forkhead and ring finger domains)
- CSNK2A1 (casein kinase 2 alpha 1)
- CSNK2A2 (casein kinase 2 alpha 2)
- CUL3 (cullin 3)
- DLGAP5 (DLG associated protein 5)
- DPF1 (double PHD fingers 1)
- DPF2 (double PHD fingers 2)
- DPF3 (double PHD fingers 3)
- DUSP1 (dual specificity phosphatase 1)
- DYNC1H1 (dynein cytoplasmic 1 heavy chain 1)
- DYNC1I1 (dynein cytoplasmic 1 intermediate chain 1)
- DYNC1I2 (dynein cytoplasmic 1 intermediate chain 2)
- DYNC1LI1 (dynein cytoplasmic 1 light intermediate chain 1)
- DYNLL1 (dynein light chain LC8-type 1)
- DYNLL2 (dynein light chain LC8-type 2)
- DYNLRB1 (dynein light chain roadblock-type 1)
- DYNLRB2 (dynein light chain roadblock-type 2)
- DYNLT1 (dynein light chain Tctex-type 1)
- DYNLT3 (dynein light chain Tctex-type 3)
- ESPL1 (extra spindle pole bodies like 1, separase)
- FBXO5 (F-box protein 5)
- GEN1 (GEN1 structure-specific endonuclease)
- HASPIN (histone H3 associated protein kinase)
- HECW2 (HECT, C2 and WW domain containing E3 ubiquitin protein ligase 2)
- HNRNPU (heterogeneous nuclear ribonucleoprotein U)
- HORMAD1 (HORMA domain containing 1)
- IHO1 (interactor of HORMAD1 1)
- IK (IK cytokine)
- INCENP (inner centromere protein)
- KAT2B (lysine acetyltransferase 2B)
- KAT5 (lysine acetyltransferase 5)
- KLHL22 (kelch like family member 22)
- KNL1 (kinetochore scaffold 1)
- KNTC1 (kinetochore associated 1)
- LCMT1 (leucine carboxyl methyltransferase 1)
- MAD1L1 (mitotic arrest deficient 1 like 1)
- MAD2L1 (mitotic arrest deficient 2 like 1)
- MAD2L1BP (MAD2L1 binding protein)
- MAD2L2 (mitotic arrest deficient 2 like 2)
- MAP3K20 (mitogen-activated protein kinase kinase kinase 20)
- MAPK15 (mitogen-activated protein kinase 15)
- MOS (MOS proto-oncogene, serine/threonine kinase)
- NCAPG (non-SMC condensin I complex subunit G)
- NCAPG2 (non-SMC condensin II complex subunit G2)
- NCAPH (non-SMC condensin I complex subunit H)
- NDC80 (NDC80 kinetochore complex component)
- NEK6 (NIMA related kinase 6)
- NSMCE2 (NSE2 SUMO ligase component of SMC5/6 complex)
- NUF2 (NUF2 component of NDC80 kinetochore complex)
- NUMA1 (nuclear mitotic apparatus protein 1)
- PBRM1 (polybromo 1)
- PHF10 (PHD finger protein 10)
- PLK1 (polo like kinase 1)
- PLSCR1 (phospholipid scramblase 1)
- PRAP1 (proline rich acidic protein 1)
- PRP4K (pre-mRNA processing factor kinase PRP4K)
- RAD18 (RAD18 E3 ubiquitin protein ligase)
- RAD21 (RAD21 cohesin complex component)
- RB1 (RB transcriptional corepressor 1)
- RCC2
- RIOK2 (RIO kinase 2)
- RMI2 (RecQ mediated genome instability 2)
- SIRT1 (sirtuin 1)
- SIRT2 (sirtuin 2)
- SKA1 (spindle and kinetochore associated complex subunit 1)
- SKA3 (spindle and kinetochore associated complex subunit 3)
- SMARCA2 (SWI/SNF related BAF chromatin remodeling complex subunit ATPase 2)
- SMARCA4 (SWI/SNF related BAF chromatin remodeling complex subunit ATPase 4)
- SMARCB1 (SWI/SNF related BAF chromatin remodeling complex subunit B1)
- SMARCC1 (SWI/SNF related BAF chromatin remodeling complex subunit C1)
- SMARCC2 (SWI/SNF related BAF chromatin remodeling complex subunit C2)
- SMARCD1 (SWI/SNF related BAF chromatin remodeling complex subunit D1)
- SMARCD2 (SWI/SNF related BAF chromatin remodeling complex subunit D2)
- SMARCD3 (SWI/SNF related BAF chromatin remodeling complex subunit D3)
- SMARCE1 (SWI/SNF related BAF chromatin remodeling complex subunit E1)
- SMC2 (structural maintenance of chromosomes 2)
- SMC4 (structural maintenance of chromosomes 4)
- SMC5 (structural maintenance of chromosomes 5)
- SMC6 (structural maintenance of chromosomes 6)
- SPC24 (SPC24 component of NDC80 kinetochore complex)
- SPC25 (SPC25 component of NDC80 kinetochore complex)
- SPDL1 (spindle apparatus coiled-coil protein 1)
- TACC3 (transforming acidic coiled-coil containing protein 3)
- TEX14 (testis expressed 14, intercellular bridge forming factor)
- TPR (translocated promoter region, nuclear basket protein)
- TRIP13 (thyroid hormone receptor interactor 13)
- TTK (TTK protein kinase)
- UBE2C (ubiquitin conjugating enzyme E2 C)
- USP44 (ubiquitin specific peptidase 44)
- XRCC3 (X-ray repair cross complementing 3)
- ZW10 (zw10 kinetochore protein)
- ZWILCH (zwilch kinetochore protein)
- ZWINT (ZW10 interacting kinetochore protein)

GO term: regulation of chromosome segregation
Any process that modulates the frequency, rate or extent of chromosome segregation, the process in which genetic material, in the form of chromosomes, is organized and then physically separated and apportioned to two or more sets.
Identifier: GO:0051983
Parent terms: is a regulation of cell cycle process
Regulates: regulates chromosome segregation
Child terms with annotated genes: regulation of sister chromatid segregation (116); positive regulation of chromosome segregation (27); negative regulation of chromosome segregation (35); regulation of homologous chromosome segregation (3); regulation of chromosome separation (82)
